spinocerebellar ataxia 28
Drosophila melanogaster, Alliance of Genome Resources disease annotations

An autosomal dominant cerebellar ataxia that is characterized by progressive ataxia, dysarthria, hyperreflexia, ophthalmoparesis, nystagmus and ptosis, and has material basis in mutation in the AFG3L2 gene.

Identifier: DOID:0050977
Synonyms: SCA28; spinocerebellar ataxia type 28
Parent terms: is a autosomal dominant cerebellar ataxia
Evidence codes: IEA electronic annotation

Associated genes (1):
- Afg3l2 (AFG3 like matrix AAA peptidase subunit 2): implicated via orthology, IEA based on AFG3 (Sce), AFG3L2 (Hsa), Afg3l2 (Mmu), YTA12 (Sce)
